tyrosine 3-monooxygenase activity
Xenopus tropicalis, Gene Ontology annotations

Catalysis of the reaction: L-tyrosine + tetrahydrobiopterin + O2 = 3,4-dihydroxy-L-phenylalanine + 4-alpha-hydroxytetrahydrobiopterin + H2O.

Identifier: GO:0004511
Synonyms: tyrosine 3-hydroxylase activity; tyrosine hydroxylase activity
Parent terms: is a oxidoreductase activity, acting on paired donors, with incorporation or reduction of molecular oxygen, reduced pteridine as one donor, and incorporation of one atom of oxygen
Aspect: molecular function
Evidence codes: IBA biological aspect of ancestor; IEA electronic annotation

Genes annotated directly (3):
- th2 (tyrosine hydroxylase 2): enables, IBA
- th (tyrosine hydroxylase): enables, IEA
- fbxw8 (F-box and WD repeat domain containing 8): enables, IBA
